TG(20:4(5Z,8Z,11Z,14Z)/24:1(15Z)/22:2(13Z,16Z))
Homo sapiens, Harmonizome dataset HMDB Metabolites of Enzymes

Link: http://www.hmdb.ca/metabolites/HMDB54167
Set type: metabolite
Association: protein-metabolite associations by manual literature curation
Measurement: association by literature curation

Genes (34):
- APOA1 (apolipoprotein A1)
- APOA4 (apolipoprotein A4)
- APOA5 (apolipoprotein A5)
- APOB (apolipoprotein B)
- APOC3 (apolipoprotein C3)
- APOE (apolipoprotein E)
- CD36 (CD36 molecule (CD36 blood group))
- CEL (carboxyl ester lipase)
- CES1 (carboxylesterase 1)
- CETP (cholesteryl ester transfer protein)
- CPT1A (carnitine palmitoyltransferase 1A)
- CPT1B (carnitine palmitoyltransferase 1B)
- CPT2 (carnitine palmitoyltransferase 2)
- DGAT1 (diacylglycerol O-acyltransferase 1)
- DGAT2 (diacylglycerol O-acyltransferase 2)
- LIPA (lipase A, lysosomal acid type)
- LIPC (lipase C, hepatic type)
- LIPE (lipase E, hormone sensitive type)
- LIPF (lipase F, gastric type)
- LIPG (lipase G, endothelial type)
- LPL (lipoprotein lipase)
- MGLL (monoglyceride lipase)
- MOGAT1 (monoacylglycerol O-acyltransferase 1)
- MOGAT2 (monoacylglycerol O-acyltransferase 2)
- MOGAT3 (monoacylglycerol O-acyltransferase 3)
- MTTP (microsomal triglyceride transfer protein)
- P4HB (prolyl 4-hydroxylase subunit beta)
- PLB1 (phospholipase B1)
- PNLIP (pancreatic lipase)
- PNLIPRP1 (pancreatic lipase related protein 1)
- PNLIPRP2 (pancreatic lipase related protein 2 (gene/pseudogene))
- PNPLA3 (patatin like domain 3, 1-acylglycerol-3-phosphate O-acyltransferase)
- PNPLA4 (patatin like domain 4, phospholipase and triacylglycerol lipase)
- SLC27A1 (solute carrier family 27 member 1)
